Organism: Rattus norvegicus
Source: Gene Ontology annotations
Aspect: biological process
Evidence codes: IEA electronic annotation; ISO sequence orthology

Genes annotated directly (3):
- Stxbp1 (syntaxin binding protein 1): acts upstream of or within, ISO
- Cadps (calcium dependent secretion activator): involved in, IEA
- Cadps2 (calcium dependent secretion activator 2): involved in, IEA

Further genes annotated to more specific terms (10):
- Rims1 (regulating synaptic membrane exocytosis 1)
- Snap25 (synaptosome associated protein 25)
- Stxbp2 (syntaxin binding protein 2)
- Stxbp3 (syntaxin binding protein 3)
- Syt10 (synaptotagmin 10)
- Syt6 (synaptotagmin 6)
- Unc13a (unc-13 homolog A)
- Unc13b (unc-13 homolog B)
- Unc13c (unc-13 homolog C)
- Unc13d (unc-13 homolog D)

GO term: dense core granule exocytosis
The secretion of molecules (e.g. neuropeptides, insulin-related peptides or neuromodulators such as serotonin and dopamine) contained within a membrane-bounced dense core granule by fusion of the granule with the plasma membrane of a cell in response to increased cytosolic calcium levels.
Identifier: GO:1990504
Synonyms: dense core vesicle exocytosis
Parent terms: is a calcium-ion regulated exocytosis; is a dense core granule localization; is a establishment of vesicle localization
Child terms with annotated genes: dense core granule priming (4); neuronal dense core vesicle exocytosis (10)
